microRNA set: Nanog
Species: Mus musculus
Database: miEAA, TransmiR Transcription factors precursor

microRNAs (662):
mmu-mir-7093, mmu-mir-211, mmu-mir-1893, mmu-mir-7687, mmu-mir-126a, mmu-mir-5623, mmu-mir-6546, mmu-mir-3083b, mmu-mir-6989, mmu-mir-708, mmu-mir-7039, mmu-mir-30e, mmu-mir-5114, mmu-mir-24-1, mmu-mir-6398, mmu-mir-6914, mmu-mir-6236, mmu-mir-3967, mmu-mir-7066, mmu-mir-5627, mmu-mir-3069, mmu-mir-700, mmu-mir-218-2, mmu-mir-877, mmu-mir-7670,
mmu-mir-7047, mmu-mir-6896, mmu-mir-6399, mmu-mir-6951, mmu-mir-124-3, mmu-mir-1983, mmu-mir-709, mmu-mir-704, mmu-mir-12182, mmu-mir-343, mmu-mir-22, mmu-mir-7679, mmu-mir-12181, mmu-mir-6400, mmu-mir-3084-2, mmu-mir-12200, mmu-mir-6383, mmu-mir-1898, mmu-mir-6960, mmu-mir-7037, mmu-mir-3057, mmu-mir-6961, mmu-mir-653, mmu-mir-7116, mmu-mir-7032,
mmu-mir-5136, mmu-mir-6899, mmu-mir-6413, mmu-mir-500, mmu-mir-128-2, mmu-mir-7015, mmu-mir-497b, mmu-mir-488, mmu-mir-6391, mmu-mir-7226, mmu-mir-6952, mmu-mir-28a, mmu-mir-7665, mmu-mir-3087, mmu-mir-7020, mmu-mir-1895, mmu-mir-342, mmu-mir-152, mmu-mir-6409, mmu-mir-6995, mmu-mir-15b, mmu-mir-1948, mmu-mir-3076, mmu-mir-12201, mmu-mir-6928,
mmu-mir-212, mmu-mir-181d, mmu-mir-1892, mmu-mir-7053, mmu-mir-1967, mmu-mir-8092, mmu-mir-340, mmu-mir-7023, mmu-mir-692-3, mmu-mir-375, mmu-mir-302d, mmu-mir-2861, mmu-mir-1956, mmu-mir-6909, mmu-mir-688, mmu-mir-6964, mmu-mir-1901, mmu-mir-6407, mmu-mir-19b-2, mmu-mir-338, mmu-mir-429, mmu-mir-7119, mmu-mir-7016, mmu-mir-140, mmu-mir-219b,
mmu-mir-103-1, mmu-mir-6910, mmu-mir-210, mmu-mir-7029, mmu-mir-7089, mmu-mir-302b, mmu-mir-148a, mmu-mir-301a, mmu-mir-6973b, mmu-mir-3475, mmu-mir-6377, mmu-mir-5133, mmu-mir-330, mmu-mir-1668, mmu-mir-7021, mmu-mir-12203, mmu-mir-7092, mmu-mir-294, mmu-mir-532, mmu-mir-99b, mmu-mir-455, mmu-mir-1938, mmu-mir-5120, mmu-mir-6947, mmu-mir-7243,
mmu-mir-676, mmu-mir-3068, mmu-mir-1934, mmu-mir-135b, mmu-mir-8108, mmu-mir-873a, mmu-mir-7019, mmu-mir-7a-1, mmu-mir-5135, mmu-mir-1929, mmu-mir-6912, mmu-mir-6979, mmu-mir-7235, mmu-mir-6956, mmu-mir-8112, mmu-mir-6541, mmu-mir-3473g, mmu-mir-1981, mmu-mir-26a-2, mmu-mir-684-2, mmu-mir-7667, mmu-mir-21a, mmu-mir-129-2, mmu-mir-3060, mmu-mir-8099-1,
mmu-mir-6958, mmu-mir-7674, mmu-mir-449b, mmu-mir-879, mmu-mir-7028, mmu-mir-6916, mmu-mir-3094, mmu-mir-7088, mmu-mir-1963, mmu-mir-3086, mmu-mir-6380, mmu-mir-7008, mmu-mir-7009, mmu-mir-3078, mmu-mir-290b, mmu-mir-155, mmu-mir-5134, mmu-mir-6927, mmu-mir-6347, mmu-mir-3618, mmu-mir-3552, mmu-mir-1190, mmu-mir-7055, mmu-mir-6904, mmu-mir-9b-2,
mmu-mir-6991, mmu-mir-1930, mmu-mir-1199, mmu-mir-9-2, mmu-mir-7659, mmu-mir-7081, mmu-mir-7033, mmu-mir-7236, mmu-mir-762, mmu-mir-3083, mmu-mir-346, mmu-mir-6967-2, mmu-mir-8107, mmu-mir-7219, mmu-mir-759, mmu-mir-3077, mmu-mir-501, mmu-mir-764, mmu-mir-1960, mmu-mir-705, mmu-mir-6936, mmu-mir-3075, mmu-mir-3098, mmu-mir-1947, mmu-mir-5124a,
mmu-mir-100, mmu-mir-181c, mmu-mir-7657, mmu-mir-3079, mmu-mir-6955, mmu-mir-1839, mmu-mir-6540, mmu-mir-717, mmu-mir-5126, mmu-mir-6362, mmu-mir-7651, mmu-mir-8100, mmu-mir-7012, mmu-mir-6538, mmu-mir-6926, mmu-let-7i, mmu-mir-207, mmu-mir-32, mmu-mir-324, mmu-mir-6358, mmu-mir-6967-1, mmu-mir-339, mmu-mir-486a, mmu-mir-6241, mmu-mir-5106,
mmu-mir-10b, mmu-mir-935, mmu-mir-6405, mmu-mir-379, mmu-mir-19a, mmu-mir-8101, mmu-mir-7027, mmu-mir-27b, mmu-mir-350, mmu-mir-6386, mmu-mir-5125, mmu-mir-6934, mmu-mir-1902, mmu-mir-3080, mmu-mir-23b, mmu-mir-6968, mmu-mir-1942, mmu-mir-1231, mmu-mir-138-1, mmu-mir-6945, mmu-mir-7057, mmu-mir-1950, mmu-mir-8109, mmu-mir-1306, mmu-mir-7237,
mmu-mir-5131, mmu-mir-8097, mmu-mir-3097, mmu-mir-1927, mmu-mir-761, mmu-mir-299a, mmu-mir-153, mmu-mir-7650, mmu-mir-290a, mmu-mir-92a-1, mmu-mir-302c, mmu-mir-7079, mmu-mir-203, mmu-mir-6907, mmu-mir-6998, mmu-mir-7654, mmu-mir-132, mmu-mir-7074, mmu-mir-706, mmu-mir-6954, mmu-mir-7082, mmu-mir-7038, mmu-mir-7048, mmu-mir-7013, mmu-mir-3062,
mmu-mir-5617, mmu-mir-7022, mmu-mir-3084-1, mmu-mir-7669, mmu-mir-6420, mmu-mir-148b, mmu-mir-15a, mmu-mir-3473e, mmu-mir-1192, mmu-mir-12180, mmu-mir-20b, mmu-mir-1843b, mmu-mir-9718, mmu-let-7g, mmu-let-7a-2, mmu-mir-1955, mmu-mir-335, mmu-mir-6394, mmu-mir-3095, mmu-mir-8106, mmu-mir-6353, mmu-mir-6919, mmu-mir-7056, mmu-mir-592, mmu-mir-3106,
mmu-mir-652, mmu-mir-684-1, mmu-mir-876, mmu-mir-323, mmu-mir-7003, mmu-mir-692-2, mmu-mir-5103, mmu-mir-760, mmu-mir-682, mmu-mir-6948, mmu-mir-190a, mmu-mir-3569, mmu-mir-6996, mmu-mir-12186, mmu-mir-7227, mmu-mir-329, mmu-mir-664, mmu-mir-6898, mmu-mir-3471-1, mmu-mir-3474, mmu-mir-6365, mmu-mir-6984, mmu-mir-92a-2, mmu-mir-6931, mmu-mir-1907,
mmu-mir-1949, mmu-mir-3061, mmu-mir-6973a, mmu-mir-1191b, mmu-mir-6901, mmu-mir-125b-1, mmu-mir-26b, mmu-mir-6940, mmu-mir-351, mmu-mir-6402, mmu-mir-8090, mmu-mir-1932, mmu-mir-7065, mmu-mir-124-2, mmu-mir-423, mmu-mir-1936, mmu-mir-6369, mmu-mir-7030, mmu-mir-1897, mmu-mir-491, mmu-mir-6897, mmu-mir-1894, mmu-mir-1951, mmu-mir-3535, mmu-mir-20a,
mmu-mir-411, mmu-mir-1970, mmu-mir-7001, mmu-mir-6539, mmu-mir-8095, mmu-mir-701, mmu-mir-378a, mmu-mir-326, mmu-mir-7041, mmu-mir-678, mmu-mir-9b-3, mmu-mir-6374, mmu-mir-130c, mmu-mir-677, mmu-mir-6349, mmu-mir-5130, mmu-mir-7087, mmu-mir-7075, mmu-mir-721, mmu-mir-293, mmu-mir-295, mmu-mir-1970b, mmu-mir-7043, mmu-mir-7647, mmu-mir-1247,
mmu-mir-6925, mmu-mir-7231, mmu-mir-199a-2, mmu-mir-505, mmu-mir-7068, mmu-mir-6963, mmu-mir-504, mmu-mir-7117, mmu-mir-694, mmu-mir-1982, mmu-mir-3965, mmu-mir-7051, mmu-mir-130a, mmu-mir-7663, mmu-mir-6371, mmu-mir-7078, mmu-mir-7044, mmu-mir-6913, mmu-mir-9768, mmu-mir-7225, mmu-mir-6941, mmu-mir-107, mmu-mir-3473c, mmu-mir-7648, mmu-mir-322,
mmu-mir-188, mmu-mir-3063, mmu-mir-30c-1, mmu-mir-291b, mmu-mir-7073, mmu-mir-204, mmu-mir-6900, mmu-mir-449c, mmu-mir-1224, mmu-mir-670, mmu-mir-12194, mmu-mir-7672, mmu-mir-18a, mmu-mir-5621, mmu-mir-503, mmu-mir-8111, mmu-mir-200a, mmu-mir-12191, mmu-mir-6977, mmu-mir-486b, mmu-mir-3109, mmu-mir-3099, mmu-mir-7085, mmu-mir-3066, mmu-mir-7004,
mmu-mir-7675, mmu-mir-719, mmu-mir-690, mmu-mir-7005, mmu-mir-675, mmu-mir-6915, mmu-mir-7050, mmu-mir-6384, mmu-mir-8120, mmu-mir-103-2, mmu-mir-5129, mmu-mir-687, mmu-mir-1962, mmu-mir-8105, mmu-mir-125a, mmu-mir-7006, mmu-mir-345, mmu-mir-7024, mmu-mir-6921, mmu-mir-193a, mmu-mir-1249, mmu-mir-1945, mmu-mir-6987, mmu-mir-7115, mmu-mir-449a,
mmu-mir-367, mmu-mir-718, mmu-mir-219a-1, mmu-mir-101a, mmu-mir-693, mmu-mir-200c, mmu-mir-7118, mmu-mir-7578, mmu-mir-3103, mmu-mir-5132, mmu-mir-362, mmu-mir-7063, mmu-mir-9-3, mmu-mir-5101, mmu-mir-124-1, mmu-mir-7677, mmu-mir-30d, mmu-mir-598, mmu-mir-489, mmu-mir-7061, mmu-mir-763, mmu-mir-1964, mmu-mir-137, mmu-mir-6939, mmu-mir-6392,
mmu-mir-1195, mmu-mir-7658, mmu-mir-3473d, mmu-mir-6957, mmu-mir-6908, mmu-mir-6918, mmu-mir-7042, mmu-mir-7666, mmu-mir-7216, mmu-mir-6976, mmu-mir-7064, mmu-mir-8104, mmu-mir-203b, mmu-mir-141, mmu-mir-7054, mmu-mir-5616, mmu-mir-1198, mmu-mir-5100, mmu-mir-5128, mmu-mir-126b, mmu-mir-872, mmu-mir-3473f, mmu-mir-106a, mmu-mir-6938, mmu-mir-770,
mmu-mir-1197, mmu-mir-7071, mmu-mir-1958, mmu-mir-5624, mmu-mir-1931, mmu-mir-12197, mmu-mir-5710, mmu-mir-7002, mmu-mir-6999, mmu-mir-7655, mmu-mir-8093, mmu-mir-7682, mmu-mir-6922, mmu-mir-483, mmu-mir-6917, mmu-let-7e, mmu-mir-320, mmu-mir-6345, mmu-mir-1843a, mmu-mir-758, mmu-mir-183, mmu-mir-96, mmu-mir-7220, mmu-mir-6962, mmu-mir-219c,
mmu-mir-3092, mmu-mir-7212, mmu-mir-12184, mmu-mir-7229, mmu-mir-6944, mmu-mir-12193, mmu-mir-8098, mmu-mir-200b, mmu-mir-6418, mmu-mir-1904, mmu-mir-2139, mmu-mir-697, mmu-mir-3067, mmu-mir-3088, mmu-mir-3091, mmu-mir-3112, mmu-mir-5620, mmu-mir-6993, mmu-mir-1b, mmu-mir-1291, mmu-mir-5124b, mmu-mir-16-2, mmu-mir-149, mmu-mir-6994, mmu-mir-6965,
mmu-mir-6930, mmu-mir-7083, mmu-mir-7035, mmu-mir-1943, mmu-mir-3102, mmu-mir-6971, mmu-mir-5046, mmu-mir-6920, mmu-mir-101c, mmu-mir-1271, mmu-mir-6902, mmu-mir-1968, mmu-mir-681, mmu-mir-6372, mmu-mir-6387, mmu-mir-5098, mmu-mir-6905, mmu-mir-7090, mmu-mir-292a, mmu-mir-6946, mmu-mir-744, mmu-mir-5709, mmu-mir-331, mmu-mir-219a-2, mmu-mir-6942,
mmu-mir-6935, mmu-mir-1946b, mmu-mir-6537, mmu-mir-181b-2, mmu-mir-7049, mmu-mir-3082, mmu-mir-6937, mmu-mir-7a-2, mmu-mir-6932, mmu-mir-3960, mmu-mir-214, mmu-mir-7224, mmu-mir-1966, mmu-mir-1970c, mmu-mir-6769b, mmu-mir-6352, mmu-mir-5619, mmu-mir-302a, mmu-mir-6997, mmu-mir-17, mmu-mir-182, mmu-mir-3104, mmu-mir-18b, mmu-mir-6953, mmu-mir-6403,
mmu-mir-291a, mmu-mir-3101, mmu-mir-12185, mmu-mir-7040, mmu-mir-8114, mmu-mir-5123, mmu-mir-7011, mmu-mir-3058, mmu-mir-1933, mmu-mir-6986, mmu-mir-6959, mmu-mir-6356, mmu-mir-185, mmu-mir-7661, mmu-mir-186, mmu-mir-7031, mmu-mir-33, mmu-mir-7026, mmu-mir-695, mmu-mir-16-1, mmu-mir-3064, mmu-mir-6933, mmu-mir-6943, mmu-mir-5104b, mmu-mir-7656,
mmu-mir-7000, mmu-mir-7662, mmu-mir-128-1, mmu-mir-196b, mmu-mir-546, mmu-mir-7036b, mmu-mir-6970, mmu-mir-8094, mmu-mir-363, mmu-mir-380, mmu-mir-12189, mmu-mir-7017, mmu-mir-6335, mmu-mir-6911, mmu-mir-7025, mmu-mir-12204, mmu-mir-3108, mmu-mir-12188, mmu-mir-7080, mmu-mir-6929, mmu-mir-292b, mmu-mir-7034, mmu-mir-5618, mmu-mir-7077, mmu-mir-6990,
mmu-mir-6975, mmu-mir-5615-1, mmu-mir-574, mmu-mir-101b, mmu-mir-19b-1, mmu-mir-672, mmu-mir-151, mmu-mir-6395, mmu-mir-12202, mmu-mir-26a-1, mmu-mir-12192, mmu-mir-5113
